Term: ileum
Species: Rattus norvegicus
Database: TISSUES (Jensen lab), knowledge channel; confidence from 1 to 5
Description: The last division of the small intestine extending between the jejunum and large intestine.
Identifier: BTO:0000620
Parent terms: part of small intestine; part of ileocecum
Aspect: BrendaTissueOBO

Genes annotated directly (1):
- Fabp6 (fatty acid binding protein 6): confidence 4, UniProtKB-RC
